RHOH
Homo sapiens, Harmonizome dataset Pathway Commons Protein-Protein Interactions

ras homolog family member H. The protein encoded by this gene is a member of the Ras superfamily of guanosine triphosphate (GTP)-metabolizing enzymes. The encoded protein is expressed in hematopoietic cells, where it functions as a negative regulator of cell growth and survival. This gene may be hypermutated or misexpressed in leukemias and lymphomas. Chromosomal translocations in non-Hodgkin's lymphoma occur between this locus and B-cell CLL/lymphoma 6 (BCL6) on chromosome 3, leading to the production of fusion transcripts. Alternative splicing in the 5' untranslated region results in multiple transcript variants that encode the same protein. [provided by RefSeq, May 2013] (NCBI Entrez Gene Database, 399)

Link: http://www.ncbi.nlm.nih.gov/gene/399
Set type: interacting protein
Association: protein-protein associations from low-throughput or high-throughput protein-protein interaction data
Measurement: association by data aggregation

Genes (106):
- RASGRF2 (Ras protein specific guanine nucleotide releasing factor 2)
- ARHGAP23 (Rho GTPase activating protein 23)
- ARHGEF11 (Rho guanine nucleotide exchange factor 11)
- MCF2L (MCF.2 cell line derived transforming sequence like)
- FGD3 (FYVE, RhoGEF and PH domain containing 3)
- GDI1 (GDP dissociation inhibitor 1)
- CHN1 (chimerin 1)
- ARHGAP25 (Rho GTPase activating protein 25)
- ARHGAP4 (Rho GTPase activating protein 4)
- ARAP2 (ArfGAP with RhoGAP domain, ankyrin repeat and PH domain 2)
- ABR (ABR activator of RhoGEF and GTPase)
- MCF2 (MCF.2 cell line derived transforming sequence)
- KCNH2 (potassium voltage-gated channel subfamily H member 2)
- ARHGAP40 (Rho GTPase activating protein 40)
- ECT2 (epithelial cell transforming 2)
- RACGAP1 (Rac GTPase activating protein 1)
- ARHGEF7 (Rho guanine nucleotide exchange factor 7)
- PIK3R2 (phosphoinositide-3-kinase regulatory subunit 2)
- OCRL (OCRL inositol polyphosphate-5-phosphatase)
- ARHGAP33 (Rho GTPase activating protein 33)
- ARHGAP20 (Rho GTPase activating protein 20)
- ARHGAP28 (Rho GTPase activating protein 28)
- VAV2 (vav guanine nucleotide exchange factor 2)
- OBSCN (obscurin, cytoskeletal calmodulin and titin-interacting RhoGEF)
- ARHGAP5 (Rho GTPase activating protein 5)
- NGEF (neuronal guanine nucleotide exchange factor)
- ARAP1 (ArfGAP with RhoGAP domain, ankyrin repeat and PH domain 1)
- ARHGAP12 (Rho GTPase activating protein 12)
- ARHGAP11A (Rho GTPase activating protein 11A)
- ARHGAP31 (Rho GTPase activating protein 31)
- VAV3 (vav guanine nucleotide exchange factor 3)
- ARHGAP35 (Rho GTPase activating protein 35)
- ARHGAP22 (Rho GTPase activating protein 22)
- ARHGAP11B (Rho GTPase activating protein 11B)
- UBC (ubiquitin C)
- ARHGAP30 (Rho GTPase activating protein 30)
- FAM13B (family with sequence similarity 13 member B)
- ITSN1 (intersectin 1)
- ARHGEF12 (Rho guanine nucleotide exchange factor 12)
- VAV1 (vav guanine nucleotide exchange factor 1)
- ARHGDIB (Rho GDP dissociation inhibitor beta)
- UTP14A (UTP14A small subunit processome component)
- TGFBR1 (transforming growth factor beta receptor 1)
- MYO9B (myosin IXB)
- TIAM2 (TIAM Rac1 associated GEF 2)
- GMIP (GEM interacting protein)
- ARHGAP15 (Rho GTPase activating protein 15)
- ARHGAP19 (Rho GTPase activating protein 19)
- A2M (alpha-2-macroglobulin)
- SOS2 (SOS Ras/Rho guanine nucleotide exchange factor 2)
- ARHGDIG (Rho GDP dissociation inhibitor gamma)
- RIF1 (replication timing regulatory factor 1)
- TIAM1 (TIAM Rac1 associated GEF 1)
- DEPDC7 (DEP domain containing 7)
- DLC1 (DLC1 Rho GTPase activating protein)
- ARHGAP1 (Rho GTPase activating protein 1)
- ARHGAP24 (Rho GTPase activating protein 24)
- SOS1 (SOS Ras/Rac guanine nucleotide exchange factor 1)
- STARD8 (StAR related lipid transfer domain containing 8)
- ARHGEF9 (Cdc42 guanine nucleotide exchange factor 9)
- NET1 (neuroepithelial cell transforming 1)
- FGD2 (FYVE, RhoGEF and PH domain containing 2)
- SYDE1 (synapse defective Rho GTPase activating protein 1)
- OPHN1 (oligophrenin 1)
- ARHGEF17 (Rho guanine nucleotide exchange factor 17)
- ARHGEF6 (Rac/Cdc42 guanine nucleotide exchange factor 6)
- TRIO (trio Rho guanine nucleotide exchange factor)
- ARHGAP9 (Rho GTPase activating protein 9)
- DEPDC1B (DEP domain containing 1B)
- ARHGEF4 (Rho guanine nucleotide exchange factor 4)
- PLEKHG5 (pleckstrin homology and RhoGEF domain containing G5)
- KALRN (kalirin RhoGEF kinase)
- CNKSR1 (connector enhancer of kinase suppressor of Ras 1)
- FGD1 (FYVE, RhoGEF and PH domain containing 1)
- SYDE2 (synapse defective Rho GTPase homolog 2)
- ARHGAP39 (Rho GTPase activating protein 39)
- ARHGEF2 (Rho/Rac guanine nucleotide exchange factor 2)
- ARHGAP36 (Rho GTPase activating protein 36)
- SRGAP1 (SLIT-ROBO Rho GTPase activating protein 1)
- AKAP13 (A-kinase anchoring protein 13)
- ARHGAP44 (Rho GTPase activating protein 44)
- SRGAP2 (SLIT-ROBO Rho GTPase activating protein 2)
- ARHGAP29 (Rho GTPase activating protein 29)
- INPP5B (inositol polyphosphate-5-phosphatase B)
- ARHGAP6 (Rho GTPase activating protein 6)
- ARHGAP17 (Rho GTPase activating protein 17)
- FGD4 (FYVE, RhoGEF and PH domain containing 4)
- ARAP3 (ArfGAP with RhoGAP domain, ankyrin repeat and PH domain 3)
- ARHGDIA (Rho GDP dissociation inhibitor alpha)
- FAM13A (family with sequence similarity 13 member A)
- LRIF1 (ligand dependent nuclear receptor interacting factor 1)
- ARHGEF18 (Rho/Rac guanine nucleotide exchange factor 18)
- ARHGAP26 (Rho GTPase activating protein 26)
- ARHGAP18 (Rho GTPase activating protein 18)
- ARHGEF16 (Rho guanine nucleotide exchange factor 16)
- TRIP10 (thyroid hormone receptor interactor 10)
- ARHGAP8 (Rho GTPase activating protein 8)
- TAGAP (T cell activation RhoGTPase activating protein)
- ARHGAP45 (Rho GTPase activating protein 45)
- BCR (BCR activator of RhoGEF and GTPase)
- ARHGEF3 (Rho guanine nucleotide exchange factor 3)
- STARD13 (StAR related lipid transfer domain containing 13)
- SRGAP3 (SLIT-ROBO Rho GTPase activating protein 3)
- CHN2 (chimerin 2)
- PLEKHG2 (pleckstrin homology and RhoGEF domain containing G2)
- RALBP1 (ralA binding protein 1)
